Relations of Homo sapiens CKMT1A in curated interaction databases, through Pathway Commons

CKMT1A interacts with A2M (IntAct) [PMID 17174955]; ACTB (IntAct) [PMID 17174955]; AIFM1 (BioGRID) [PMID 34079125]; ALDOA (BioGRID) [PMID 26344197]; ALDOC (BioGRID) [PMID 26344197]; ALPP (IntAct) [PMID 17174955]; APOD (IntAct) [PMID 17174955]; APOO (BioGRID) [PMID 32877691]; ARHGAP36 (IntAct/BioGRID) [PMID 32203420]; ARHGEF15 (BioGRID) [PMID 32203420]; ARHGEF26 (BioGRID) [PMID 32203420]; ARHGEF39 (BioGRID) [PMID 32203420]; ARIH2OS (IntAct/BioGRID) [PMID 30021884]; ARL8B (IntAct) [PMID 17174955]; ASAH1 (IntAct) [PMID 17174955]; ASB9 (IntAct/BioGRID) [PMID 20302626, 24337577, 26186194, 28514442, 32296183, 33961781]; ATP5F1A (IntAct) [PMID 17174955]; ATP5F1B (IntAct) [PMID 17174955]; ATP6V0D1 (IntAct) [PMID 17174955]; ATP6V1A (IntAct) [PMID 17174955]; ATP6V1B2 (IntAct) [PMID 17174955]; AZU1 (IntAct) [PMID 17174955]; BAG1 (BioGRID) [PMID 34428256]; BIRC3 (BioGRID) [PMID 30948266]; BMI1 (BioGRID) [PMID 24457600].
CKMT1A interacts with CA2 (BioGRID) [PMID 24981860]; CALM1 (BioGRID) [PMID 15840729]; CALM2 (BioGRID) [PMID 15840729]; CALM3 (BioGRID) [PMID 15840729]; CAPN6 (IntAct) [PMID 17174955]; CBL (BioGRID) [PMID 36470425]; CD274 (BioGRID) [PMID 32941674]; CDK7 (BioGRID) [PMID 36042349]; CEP135 (IntAct) [PMID 35709258]; CFTR (IntAct/BioGRID) [PMID 26618866, 36012204]; CKM (IntAct/BioGRID) [PMID 32296183]; CKMT2 (IntAct/BioGRID) [PMID 28514442, 33961781]; CLPB (BioGRID) [PMID 32877691]; COPS7B (BioGRID) [PMID 24981860]; COX4I1 (BioGRID) [PMID 34079125]; CRIP1 (BioGRID) [PMID 26344197]; CTBP2 (BioGRID) [PMID 24981860]; CTNNA3 (IntAct/BioGRID) [PMID 32296183]; CTSG (IntAct) [PMID 17174955]; CUL3 (BioGRID) [PMID 21145461]; CYP11A1 (IntAct) [PMID 17174955]; CYP19A1 (IntAct) [PMID 17174955]; DDOST (IntAct) [PMID 17174955]; DIABLO (BioGRID) [PMID 32877691]; DLST (IntAct) [PMID 17174955].
CKMT1A interacts with DNM1L (IntAct/BioGRID) [PMID 29128334, 30914652]; EFTUD2 (BioGRID) [PMID 28515276]; EGFR (BioGRID) [PMID 28065597]; EIF1B (IntAct) [PMID 17353931]; EIF6 (IntAct) [PMID 17353931]; EMC2 (BioGRID) [PMID 27342126]; EPB41 (BioGRID) [PMID 24981860]; EPHX1 (BioGRID) [PMID 26344197]; ESR1 (IntAct/BioGRID) [PMID 31527615]; ESR2 (BioGRID) [PMID 29509190]; FADD (IntAct/BioGRID) [PMID 30561431]; FGD5 (BioGRID) [PMID 32203420]; FUBP3 (BioGRID) [PMID 35831314]; FZR1 (BioGRID) [PMID 33306668]; GALK1 (BioGRID) [PMID 26344197]; GAPDH (IntAct) [PMID 17174955]; GAPDHS (BioGRID) [PMID 33961781]; GBA1 (IntAct) [PMID 17174955]; GLB1 (IntAct) [PMID 17174955]; GPD1L (BioGRID) [PMID 26344197]; GUSB (IntAct) [PMID 17174955]; HDAC5 (BioGRID) [PMID 21081666]; HECW2 (BioGRID) [PMID 24163370]; HLA-B (IntAct) [PMID 17353931]; HNRNPA1 (BioGRID) [PMID 25324306].
CKMT1A interacts with HPCA (IntAct/BioGRID) [PMID 32296183]; HSCB (IntAct/BioGRID) [PMID 28380382]; HSPA5 (IntAct) [PMID 17174955]; HSPD1 (IntAct) [PMID 17174955]; HSPE1 (BioGRID) [PMID 26344197]; HTRA2 (IntAct/BioGRID) [PMID 31617661]; IGBP1 (BioGRID) [PMID 22939629]; IKBKE (IntAct) [PMID 17353931]; IMMP1L (IntAct/BioGRID) [PMID 31617661]; IMMP2L (IntAct/BioGRID) [PMID 31617661]; IQCB1 (IntAct/BioGRID) [PMID 21565611]; ITFG1 (BioGRID) [PMID 25437307]; ITGA8 (IntAct/BioGRID) [PMID 30021884]; JPH3 (IntAct) [PMID 32814053]; JUN (IntAct) [PMID 25609649]; KAT6B (IntAct/BioGRID) [PMID 30021884]; L1TD1 (IntAct) [PMID 25702638]; LACTB (IntAct/BioGRID) [PMID 31617661, 33961781]; LAMB3 (IntAct/BioGRID) [PMID 26496610]; LCORL (IntAct/BioGRID) [PMID 24981860]; LMTK3 (IntAct/BioGRID) [PMID 35384245]; LRRK2 (IntAct) [PMID 31046837]; MAOA (IntAct) [PMID 17174955]; MAP1B (BioGRID) [PMID 35777956]; MAPT (IntAct) [PMID 32812023, 35063084].
CKMT1A interacts with MPO (IntAct) [PMID 17174955]; MX1 (IntAct) [PMID 30833792]; MYCN (BioGRID) [PMID 35013218]; NTRK1 (BioGRID) [PMID 25921289]; NUTF2 (IntAct/BioGRID) [PMID 32296183]; OCIAD1 (BioGRID) [PMID 32877691]; OCM (IntAct/BioGRID) [PMID 32296183]; OGT (BioGRID) [PMID 32994395]; OMA1 (IntAct/BioGRID) [PMID 31617661]; OPA1 (BioGRID) [PMID 32877691]; PAK4 (IntAct) [PMID 29100370]; PARL (IntAct/BioGRID) [PMID 31617661]; PGAM1 (BioGRID) [PMID 26344197]; PHB2 (BioGRID) [PMID 34079125]; PIH1D1 (BioGRID) [PMID 28515276]; PMAIP1 (BioGRID) [PMID 32913203]; PPP1R16A (IntAct/BioGRID) [PMID 32296183]; PRKN (BioGRID) [PMID 35256949]; PRTN3 (IntAct) [PMID 17174955]; PSMC3 (IntAct/BioGRID) [PMID 32296183]; RAF1 (IntAct) [PMID 37045861]; RBM39 (BioGRID) [PMID 28302793]; RC3H1 (BioGRID) [PMID 30209976]; RECQL4 (BioGRID) [PMID 29229926]; RIPK4 (IntAct) [PMID 26972000].
CKMT1A interacts with RXRG (IntAct/BioGRID) [PMID 32296183]; SCARB2 (IntAct) [PMID 17174955]; SERBP1 (BioGRID) [PMID 28695742]; SFRP4 (IntAct/BioGRID) [PMID 24412244]; SFXN1 (BioGRID) [PMID 34079125]; SLC25A12 (BioGRID) [PMID 32877691]; SLC25A5 (IntAct/HPRD) [PMID 11602586, 17174955]; SLC25A51 (BioGRID) [PMID 32877691]; SLC25A6 (IntAct) [PMID 17174955]; SLC34A1 (IntAct/BioGRID) [PMID 30021884]; SNRNP70 (BioGRID) [PMID 29802200]; SOX2 (BioGRID) [PMID 34732716]; STS (IntAct) [PMID 17174955]; SUMF2 (BioGRID) [PMID 35831314]; SURF1 (BioGRID) [PMID 32877691]; SUZ12 (BioGRID) [PMID 24457600]; TIMM29 (BioGRID) [PMID 32877691]; TPM2 (BioGRID) [PMID 26344197]; TPM3 (BioGRID) [PMID 26344197]; TPP1 (IntAct) [PMID 17174955]; TRAF3 (BioGRID) [PMID 34745083]; TRIM67 (BioGRID) [PMID 36215168]; UFL1 (BioGRID) [PMID 32807901]; VDAC1 (IntAct/HPRD) [PMID 7525559, 17174955]; WFS1 (IntAct) [PMID 32814053].
CKMT1A interacts with YME1L1 (IntAct/BioGRID) [PMID 31617661]; YWHAZ (IntAct) [PMID 15161933].